Organism: Homo sapiens
Source: Human Phenotype Ontology gene annotations

Genes with this phenotype in their diseases (2):
- PTEN (phosphatase and tensin homolog): glioma susceptibility 2 (OMIM:613028, 1/1)
- MLH1 (mutL homolog 1): mismatch repair cancer syndrome 1 (OMIM:276300, 2/18)

Phenotype: Oligodendroglioma
Oligodendroglioma is a type of diffusely infiltrating glioma and constitutes approximately 5% of primary intracranial tumors. They often involve the cortical gray matter and are most commonly seen in the frontal lobes. OGs are generally low grade WHO grade II neoplasms that are slow-growing tumors and have a favorable treatment response when compared to other gliomas. Grade III anaplastic OG is a more malignant form of the tumor which portends a less favorable prognosis and may occur de novo or as degeneration from the lower grade OG.
Identifier: HP:0033681
Parent terms: is a Glioma
